Organism: Homo sapiens
Source: Alliance of Genome Resources disease annotations
Evidence codes: IAGP association of genotype and phenotype; IEA electronic annotation

Associated genes (2):
- DSG3 (desmoglein 3): implicated via orthology, IEA based on Dsg3 (Mmu)
- HLA-DQB1 (major histocompatibility complex, class II, DQ beta 1): implicated, IAGP PMID:28197992

Disease: pemphigus vulgaris
A pemphigus characterized by autosomal dominant blisters and erosions on the skin and mucous membranes erosions cause by autoantibodies to intercellular cement substance.
Identifier: DOID:0060851
Synonyms: familial pemphigus vulgaris
Parent terms: is a pemphigus
